# regulation of myoblast proliferation

Organism: Canis lupus familiaris
Source: Gene Ontology annotations
Aspect: biological process
Evidence codes: IBA biological aspect of ancestor; IEA electronic annotation

Any process that modulates the frequency, rate or extent of myoblast proliferation.

Genes annotated directly (2):
- ZNF609 (zinc finger protein 609): involved in, IEA
- KLHL41 (kelch like family member 41): involved in, IBA; IEA

Further genes annotated to more specific terms (5):
ATF2, GATA6, MEGF10, MSTN, SOX15

Identifier: GO:2000291
Parent terms: is a regulation of cell population proliferation
Regulates: regulates myoblast proliferation
Child terms with annotated genes: regulation of cardiac muscle myoblast proliferation (2); positive regulation of myoblast proliferation (4); negative regulation of myoblast proliferation (1)
